microRNA set: Viral carcinogenesis (part 2 of 2)
Species: Homo sapiens
Database: miEAA, KEGG mature

microRNAs, continued:
hsa-miR-7158-3p, hsa-miR-548d-3p, hsa-miR-6752-3p, hsa-miR-6890-5p, hsa-miR-193a-3p, hsa-miR-548bb-3p, hsa-miR-4762-5p, hsa-miR-4512, hsa-miR-363-5p, hsa-miR-6893-3p, hsa-miR-4287, hsa-miR-331-5p, hsa-miR-410-3p, hsa-miR-3689c, hsa-miR-4328, hsa-miR-577, hsa-miR-7703, hsa-miR-128-1-5p, hsa-miR-4706, hsa-miR-3621, hsa-miR-7107-3p, hsa-miR-34c-3p, hsa-miR-98-3p, hsa-miR-3175, hsa-miR-6801-5p,
hsa-let-7d-5p, hsa-miR-5699-5p, hsa-miR-497-3p, hsa-miR-328-3p, hsa-miR-4673, hsa-miR-4672, hsa-miR-658, hsa-miR-1276, hsa-miR-4493, hsa-miR-4446-5p, hsa-miR-4470, hsa-miR-6501-3p, hsa-miR-30e-5p, hsa-miR-1293, hsa-miR-3659, hsa-miR-8057, hsa-miR-206, hsa-miR-208b-5p, hsa-miR-6853-5p, hsa-miR-631, hsa-miR-320b, hsa-miR-8078, hsa-miR-4664-5p, hsa-miR-6864-3p, hsa-miR-3679-5p,
hsa-miR-4323, hsa-miR-6822-5p, hsa-miR-5682, hsa-miR-382-5p, hsa-miR-29b-1-5p, hsa-miR-1263, hsa-miR-3121-3p, hsa-miR-4267, hsa-miR-3144-5p, hsa-miR-1185-1-3p, hsa-miR-6721-5p, hsa-miR-1288-3p, hsa-miR-656-5p, hsa-miR-4665-5p, hsa-miR-642a-5p, hsa-miR-5187-5p, hsa-miR-4797-5p, hsa-miR-4724-5p, hsa-miR-1185-5p, hsa-miR-4275, hsa-miR-4784, hsa-miR-6126, hsa-miR-95-3p, hsa-miR-1184, hsa-miR-6841-5p,
hsa-miR-5683, hsa-miR-1251-3p, hsa-miR-6753-3p, hsa-miR-6866-3p, hsa-miR-641, hsa-miR-636, hsa-miR-367-3p, hsa-miR-6086, hsa-miR-4656, hsa-miR-34a-3p, hsa-miR-548ar-5p, hsa-miR-6787-5p, hsa-miR-532-3p, hsa-miR-6786-5p, hsa-miR-2355-5p, hsa-miR-7856-5p, hsa-miR-6739-5p, hsa-miR-155-5p, hsa-miR-3650, hsa-miR-605-3p, hsa-miR-4750-3p, hsa-miR-592, hsa-miR-3688-5p, hsa-miR-6788-5p, hsa-let-7e-5p,
hsa-miR-450b-5p, hsa-miR-6508-3p, hsa-miR-7150, hsa-miR-4738-3p, hsa-miR-802, hsa-miR-4723-3p, hsa-miR-6868-5p, hsa-miR-4476, hsa-miR-7113-5p, hsa-miR-4256, hsa-miR-3200-5p, hsa-miR-4420, hsa-miR-1260b, hsa-miR-28-5p, hsa-miR-1915-3p, hsa-miR-924, hsa-miR-140-3p, hsa-miR-4676-3p, hsa-miR-4450, hsa-miR-3157-3p, hsa-miR-4278, hsa-miR-19b-1-5p, hsa-miR-1972, hsa-miR-3115, hsa-miR-512-3p,
hsa-miR-125a-5p, hsa-miR-4488, hsa-miR-6760-3p, hsa-miR-744-3p, hsa-miR-4697-5p, hsa-miR-548au-5p, hsa-miR-3689a-3p, hsa-miR-548ba, hsa-miR-6768-5p, hsa-miR-296-5p, hsa-miR-144-5p, hsa-miR-6729-3p, hsa-miR-6735-3p, hsa-miR-648, hsa-miR-6851-5p, hsa-miR-3929, hsa-miR-3128, hsa-miR-182-5p, hsa-miR-4689, hsa-miR-374c-3p, hsa-miR-4307, hsa-miR-1295b-3p, hsa-miR-581, hsa-miR-3189-5p, hsa-miR-219a-1-3p,
hsa-miR-3117-5p, hsa-miR-8087, hsa-miR-4710, hsa-miR-4252, hsa-miR-147a, hsa-miR-4467, hsa-miR-656-3p, hsa-miR-129-2-3p, hsa-miR-6800-5p, hsa-miR-372-3p, hsa-miR-5582-5p, hsa-miR-548ay-5p, hsa-miR-138-2-3p, hsa-miR-302c-5p, hsa-miR-4789-3p, hsa-miR-4516, hsa-miR-7114-5p, hsa-miR-19a-5p, hsa-miR-4694-5p, hsa-miR-6753-5p, hsa-miR-3665, hsa-miR-214-5p, hsa-miR-4758-3p, hsa-miR-218-2-3p, hsa-miR-100-5p,
hsa-miR-514a-5p, hsa-miR-1237-3p, hsa-miR-132-3p, hsa-miR-4632-5p, hsa-miR-6818-3p, hsa-miR-29b-3p, hsa-miR-374b-5p, hsa-miR-380-5p, hsa-miR-532-5p, hsa-miR-4652-5p, hsa-miR-942-5p, hsa-miR-653-5p, hsa-miR-365b-5p, hsa-miR-519a-3p, hsa-miR-492, hsa-miR-4530, hsa-miR-6754-5p, hsa-miR-148a-3p, hsa-miR-4668-5p, hsa-miR-3921, hsa-miR-4534, hsa-miR-873-5p, hsa-miR-4801, hsa-miR-509-3-5p, hsa-miR-188-5p,
hsa-miR-3663-3p, hsa-miR-219a-2-3p, hsa-miR-4539, hsa-miR-449a, hsa-miR-4696, hsa-miR-4725-5p, hsa-miR-7706, hsa-miR-4309, hsa-miR-664b-3p, hsa-miR-3927-3p, hsa-miR-3134, hsa-miR-3157-5p, hsa-miR-6780b-5p, hsa-miR-6756-5p, hsa-miR-514b-5p, hsa-miR-34c-5p, hsa-miR-5694, hsa-miR-1225-5p, hsa-miR-563, hsa-miR-4447, hsa-miR-17-5p, hsa-miR-3911, hsa-miR-6772-3p, hsa-miR-4428, hsa-miR-186-3p,
hsa-miR-23a-5p, hsa-miR-3943, hsa-miR-8062, hsa-miR-6840-3p, hsa-miR-3613-5p, hsa-miR-6780a-5p, hsa-miR-505-3p, hsa-miR-6742-5p, hsa-miR-6876-3p, hsa-miR-4500, hsa-miR-384, hsa-miR-30b-3p, hsa-miR-200a-3p, hsa-miR-224-5p, hsa-miR-450a-2-3p, hsa-miR-7110-3p, hsa-miR-643, hsa-miR-626, hsa-miR-4769-3p, hsa-miR-5696, hsa-miR-6730-3p, hsa-miR-506-3p, hsa-miR-301a-5p, hsa-miR-199a-5p, hsa-miR-361-3p,
hsa-miR-7847-3p, hsa-miR-506-5p, hsa-let-7b-3p, hsa-miR-3189-3p, hsa-miR-570-5p, hsa-miR-3123, hsa-miR-136-5p, hsa-miR-1180-3p, hsa-miR-4296, hsa-miR-30e-3p, hsa-miR-3915, hsa-miR-4521, hsa-miR-625-5p, hsa-miR-548ay-3p, hsa-miR-556-5p, hsa-miR-320c, hsa-miR-6735-5p, hsa-miR-4705, hsa-miR-2467-3p, hsa-miR-6862-3p, hsa-miR-6762-5p, hsa-miR-595, hsa-miR-1468-5p, hsa-miR-646, hsa-miR-5585-5p,
hsa-miR-5684, hsa-miR-6828-3p, hsa-miR-362-3p, hsa-miR-3918, hsa-miR-377-5p, hsa-miR-145-5p, hsa-miR-499a-5p, hsa-miR-6131, hsa-miR-5701, hsa-miR-3622b-5p, hsa-miR-1273h-5p, hsa-miR-6794-5p, hsa-miR-758-5p, hsa-miR-519d-5p, hsa-miR-10a-5p, hsa-miR-548ap-3p, hsa-miR-6889-3p, hsa-miR-17-3p, hsa-miR-6802-5p, hsa-miR-376b-3p, hsa-miR-569, hsa-miR-515-3p, hsa-miR-510-3p, hsa-miR-920, hsa-miR-6870-3p,
hsa-miR-548m, hsa-miR-424-5p, hsa-miR-1307-3p, hsa-miR-579-3p, hsa-miR-22-5p, hsa-miR-3169, hsa-miR-548as-3p, hsa-miR-621, hsa-miR-6751-5p, hsa-miR-501-5p, hsa-miR-302b-5p, hsa-miR-1537-3p, hsa-miR-1233-3p, hsa-miR-548a-3p, hsa-miR-6769b-3p, hsa-miR-181b-5p, hsa-miR-6514-3p, hsa-miR-6742-3p, hsa-miR-200c-5p, hsa-miR-4635, hsa-miR-4468, hsa-miR-3151-5p, hsa-miR-30c-5p, hsa-miR-320d, hsa-miR-6760-5p,
hsa-miR-5006-5p, hsa-miR-4749-5p, hsa-miR-4753-5p, hsa-miR-4510, hsa-miR-4269, hsa-miR-6827-5p, hsa-miR-6835-3p, hsa-miR-133a-5p, hsa-miR-2116-5p, hsa-miR-4708-5p, hsa-miR-4446-3p, hsa-miR-6859-5p, hsa-miR-5000-3p, hsa-miR-1253, hsa-miR-576-3p, hsa-miR-378j, hsa-miR-6756-3p, hsa-miR-767-3p, hsa-miR-7705, hsa-miR-3150a-3p, hsa-miR-500b-3p, hsa-miR-432-3p, hsa-miR-7110-5p, hsa-miR-6855-5p, hsa-miR-633,
hsa-miR-3139, hsa-miR-4745-5p, hsa-miR-6720-5p, hsa-miR-548x-5p, hsa-miR-1321, hsa-miR-4644, hsa-miR-4265, hsa-miR-6881-5p, hsa-miR-5692a, hsa-miR-504-5p, hsa-miR-623, hsa-miR-6512-5p, hsa-miR-4311, hsa-miR-7154-3p, hsa-miR-548aq-3p, hsa-miR-339-5p, hsa-miR-760, hsa-miR-143-5p, hsa-miR-4272, hsa-miR-548f-5p, hsa-miR-3934-5p, hsa-miR-4707-3p, hsa-miR-875-3p, hsa-miR-4776-3p, hsa-miR-122b-5p,
hsa-miR-3662, hsa-miR-15a-3p, hsa-miR-590-5p, hsa-miR-545-3p, hsa-miR-3925-5p, hsa-miR-6741-3p, hsa-miR-5008-3p, hsa-miR-587, hsa-miR-196a-5p, hsa-miR-1178-5p, hsa-miR-6791-5p, hsa-miR-6812-5p, hsa-miR-548at-5p, hsa-miR-6511a-3p, hsa-miR-33a-3p, hsa-miR-4685-5p, hsa-miR-548aj-5p, hsa-miR-145-3p, hsa-miR-3179, hsa-miR-3622b-3p, hsa-miR-7160-5p, hsa-miR-6821-3p, hsa-miR-3680-5p, hsa-miR-4766-5p, hsa-miR-1224-3p,
hsa-miR-370-5p, hsa-miR-5590-3p, hsa-miR-5007-3p, hsa-miR-3202, hsa-miR-576-5p, hsa-miR-873-3p, hsa-miR-5197-3p, hsa-miR-300, hsa-miR-574-5p, hsa-miR-4700-3p, hsa-miR-4729, hsa-miR-6866-5p, hsa-miR-375-3p, hsa-miR-4451, hsa-miR-5195-5p, hsa-miR-5000-5p, hsa-miR-128-3p, hsa-miR-6871-3p, hsa-miR-6849-3p, hsa-miR-3692-3p, hsa-miR-4519, hsa-miR-4477a, hsa-miR-548w, hsa-miR-431-5p, hsa-miR-221-3p,
hsa-miR-548e-3p, hsa-miR-5583-3p, hsa-miR-539-5p, hsa-miR-519c-5p, hsa-miR-519c-3p, hsa-miR-3149, hsa-miR-7704, hsa-miR-4736, hsa-miR-548al, hsa-miR-450a-5p, hsa-miR-6829-3p, hsa-miR-9-5p, hsa-miR-4646-5p, hsa-miR-103a-2-5p, hsa-miR-19b-2-5p, hsa-miR-3116, hsa-miR-1252-5p, hsa-miR-1251-5p, hsa-miR-4778-5p, hsa-miR-1234-3p, hsa-miR-93-3p, hsa-miR-520g-5p, hsa-miR-5100, hsa-miR-6769b-5p, hsa-miR-1284,
hsa-miR-3135b, hsa-miR-6880-5p, hsa-miR-2682-3p, hsa-miR-544b, hsa-miR-5004-5p, hsa-miR-4432, hsa-miR-1914-3p, hsa-miR-628-5p, hsa-miR-3145-5p, hsa-miR-29a-5p, hsa-miR-7974, hsa-miR-6747-5p, hsa-miR-541-3p, hsa-miR-6762-3p, hsa-miR-451a, hsa-miR-4780, hsa-miR-548am-5p, hsa-miR-125b-1-3p, hsa-miR-200b-3p, hsa-miR-222-5p, hsa-miR-670-3p, hsa-miR-6770-3p, hsa-miR-1283, hsa-miR-508-5p, hsa-miR-4714-3p,
hsa-miR-5690, hsa-miR-4266, hsa-miR-8052, hsa-miR-4638-5p, hsa-miR-5704, hsa-miR-513c-5p, hsa-miR-6081, hsa-miR-203a-3p, hsa-miR-3616-5p, hsa-miR-95-5p, hsa-miR-4448, hsa-miR-502-5p, hsa-miR-520c-3p, hsa-miR-513b-3p, hsa-miR-518c-5p, hsa-miR-5186, hsa-miR-542-3p, hsa-miR-1295b-5p, hsa-miR-4999-3p, hsa-miR-6802-3p, hsa-miR-548a-5p, hsa-miR-3150b-3p, hsa-miR-8059, hsa-miR-4681, hsa-miR-323b-3p,
hsa-miR-3120-3p, hsa-miR-6873-3p, hsa-miR-6731-5p, hsa-miR-96-5p, hsa-miR-619-3p, hsa-miR-655-5p, hsa-miR-302e, hsa-miR-99b-5p, hsa-miR-4649-3p, hsa-miR-6797-5p, hsa-miR-4751, hsa-miR-6779-5p, hsa-miR-6847-5p, hsa-miR-337-3p, hsa-miR-34b-5p, hsa-miR-6865-3p, hsa-miR-627-3p, hsa-miR-26b-5p, hsa-miR-6777-3p, hsa-miR-6815-5p, hsa-miR-1203, hsa-miR-3648, hsa-miR-6795-3p, hsa-miR-4526, hsa-miR-15b-5p,
hsa-miR-19a-3p, hsa-miR-1825, hsa-miR-1827, hsa-miR-711, hsa-miR-518f-5p, hsa-miR-3192-5p, hsa-miR-449c-5p, hsa-miR-761, hsa-miR-548g-3p, hsa-miR-1296-5p, hsa-miR-4735-3p, hsa-miR-4482-5p, hsa-miR-6812-3p, hsa-miR-142-5p, hsa-miR-8485, hsa-miR-4666b, hsa-miR-548n, hsa-miR-6504-3p, hsa-miR-5698, hsa-miR-188-3p, hsa-miR-4687-5p, hsa-miR-499b-3p, hsa-miR-144-3p, hsa-miR-3620-5p, hsa-miR-3978,
hsa-miR-2116-3p, hsa-miR-610, hsa-miR-1268a, hsa-miR-6508-5p, hsa-miR-3155b, hsa-miR-10b-5p, hsa-miR-940, hsa-miR-3173-3p, hsa-miR-3182, hsa-miR-4260, hsa-miR-6729-5p, hsa-miR-423-3p, hsa-miR-4683, hsa-miR-4320, hsa-miR-3926, hsa-miR-1207-3p, hsa-miR-3908, hsa-miR-574-3p, hsa-miR-510-5p, hsa-miR-5585-3p, hsa-miR-637, hsa-miR-3148, hsa-miR-133b, hsa-miR-4793-3p, hsa-miR-6783-3p,
hsa-miR-329-3p, hsa-miR-6874-5p, hsa-miR-130a-3p, hsa-miR-4537, hsa-miR-8066, hsa-miR-4524a-3p, hsa-miR-27b-5p, hsa-miR-4657, hsa-miR-6857-5p, hsa-miR-4295, hsa-miR-616-3p, hsa-miR-1306-5p, hsa-miR-6809-3p, hsa-miR-6887-5p, hsa-miR-6500-3p, hsa-miR-4299, hsa-miR-361-5p, hsa-miR-33b-5p, hsa-miR-548j-3p, hsa-miR-3164, hsa-miR-216b-5p, hsa-miR-6890-3p, hsa-miR-6745, hsa-miR-6787-3p, hsa-miR-6895-3p,
hsa-miR-590-3p, hsa-miR-6511a-5p, hsa-miR-483-3p, hsa-miR-6751-3p, hsa-miR-202-5p, hsa-miR-8068, hsa-miR-499a-3p, hsa-miR-373-5p, hsa-miR-4652-3p, hsa-miR-5689, hsa-miR-4777-5p, hsa-miR-103b, hsa-miR-4429, hsa-miR-4761-3p, hsa-miR-3914, hsa-miR-3689d, hsa-miR-216a-3p, hsa-miR-582-5p, hsa-miR-3064-3p, hsa-miR-4326, hsa-miR-7107-5p, hsa-miR-1255a, hsa-miR-199b-3p, hsa-miR-153-5p, hsa-miR-7843-3p,
hsa-miR-4481, hsa-miR-513a-3p, hsa-miR-937-5p, hsa-miR-6777-5p, hsa-miR-155-3p, hsa-miR-6888-5p, hsa-miR-548ai, hsa-miR-4262, hsa-miR-5088-5p, hsa-miR-668-3p, hsa-miR-5009-3p, hsa-miR-3158-3p, hsa-miR-6827-3p, hsa-miR-660-3p, hsa-miR-4640-3p, hsa-miR-4763-3p, hsa-miR-520d-5p, hsa-miR-151a-5p, hsa-miR-6878-3p, hsa-miR-632, hsa-miR-1225-3p, hsa-miR-3691-3p, hsa-miR-544a, hsa-miR-568, hsa-miR-4255,
hsa-miR-4490, hsa-miR-7151-5p, hsa-miR-3185, hsa-miR-1179, hsa-miR-6883-5p, hsa-miR-28-3p, hsa-miR-6759-3p, hsa-miR-495-3p, hsa-miR-4722-3p, hsa-miR-4284, hsa-miR-4720-3p, hsa-miR-6877-5p, hsa-miR-208b-3p, hsa-miR-4441, hsa-miR-593-5p, hsa-miR-6793-5p, hsa-miR-1304-5p, hsa-miR-191-5p, hsa-miR-6757-3p, hsa-miR-345-3p, hsa-miR-2682-5p, hsa-miR-1250-3p, hsa-miR-584-5p, hsa-miR-6715b-3p, hsa-miR-4760-3p,
hsa-miR-6882-3p, hsa-miR-6075, hsa-miR-4722-5p, hsa-miR-4264, hsa-miR-548t-5p, hsa-miR-6730-5p, hsa-miR-4282, hsa-miR-6716-3p, hsa-miR-6870-5p, hsa-miR-5695, hsa-miR-516b-3p, hsa-miR-548ah-3p, hsa-miR-6778-5p, hsa-miR-6888-3p, hsa-miR-6507-3p, hsa-miR-6505-5p, hsa-miR-4795-5p, hsa-miR-6716-5p, hsa-miR-629-3p, hsa-miR-16-1-3p, hsa-miR-3936, hsa-miR-663b, hsa-miR-301a-3p, hsa-miR-4691-3p, hsa-miR-32-5p,
hsa-miR-6852-3p, hsa-miR-3922-5p, hsa-miR-497-5p, hsa-miR-5194, hsa-miR-224-3p, hsa-miR-545-5p, hsa-miR-548ax, hsa-miR-6872-3p, hsa-miR-4725-3p, hsa-miR-519e-3p, hsa-miR-4654, hsa-miR-6894-5p, hsa-miR-1245a, hsa-miR-4731-3p, hsa-miR-548au-3p, hsa-miR-4422, hsa-miR-5195-3p, hsa-miR-6780a-3p, hsa-miR-4495, hsa-miR-6823-3p, hsa-miR-518d-5p, hsa-miR-212-3p, hsa-miR-6755-5p, hsa-miR-138-1-3p, hsa-miR-548aa,
hsa-miR-3935, hsa-miR-6848-5p, hsa-miR-6850-3p, hsa-miR-4781-3p, hsa-miR-4648, hsa-miR-6875-3p, hsa-miR-8076, hsa-miR-6833-3p, hsa-miR-548z, hsa-miR-548av-3p, hsa-miR-6130, hsa-miR-4772-3p, hsa-miR-548x-3p, hsa-miR-608, hsa-miR-6727-3p, hsa-miR-302f, hsa-miR-650, hsa-miR-93-5p, hsa-miR-6803-3p, hsa-miR-4803, hsa-miR-3606-5p, hsa-miR-4717-3p, hsa-miR-615-5p, hsa-miR-4324, hsa-miR-6884-5p,
hsa-miR-4775, hsa-miR-365a-5p, hsa-miR-4433a-5p, hsa-miR-4698, hsa-miR-194-3p, hsa-miR-3660, hsa-miR-7153-5p, hsa-miR-4271, hsa-miR-5589-5p, hsa-miR-4292, hsa-miR-3184-5p, hsa-miR-3924, hsa-miR-140-5p, hsa-miR-520e-3p, hsa-miR-3605-5p, hsa-miR-4263, hsa-miR-543, hsa-miR-628-3p, hsa-miR-4424, hsa-miR-6834-5p, hsa-miR-3178, hsa-miR-6090, hsa-miR-181b-3p, hsa-miR-320a-3p, hsa-miR-1200,
hsa-miR-2054, hsa-miR-567, hsa-miR-664a-3p, hsa-miR-6764-3p, hsa-miR-376c-3p, hsa-miR-4695-5p, hsa-miR-511-3p, hsa-miR-4747-5p, hsa-miR-548an, hsa-miR-6515-5p, hsa-miR-6837-5p, hsa-miR-4473, hsa-miR-6079, hsa-miR-302a-3p, hsa-miR-23b-3p, hsa-miR-6085, hsa-miR-4675, hsa-miR-3129-3p, hsa-miR-7158-5p, hsa-miR-4659a-3p, hsa-miR-7853-5p, hsa-miR-585-3p, hsa-miR-6750-5p, hsa-miR-4270, hsa-miR-7109-5p,
hsa-miR-2277-3p, hsa-miR-642b-3p, hsa-miR-6776-3p, hsa-miR-6816-5p, hsa-miR-1183, hsa-miR-6886-3p, hsa-miR-3663-5p, hsa-miR-6865-5p, hsa-miR-96-3p, hsa-miR-520c-5p, hsa-miR-7977, hsa-miR-92b-5p, hsa-miR-583, hsa-miR-3680-3p, hsa-miR-3121-5p, hsa-miR-1288-5p, hsa-miR-6873-5p, hsa-miR-6728-5p, hsa-miR-92a-2-5p, hsa-miR-4498, hsa-miR-6860, hsa-miR-3154, hsa-miR-6814-5p, hsa-miR-5010-5p, hsa-miR-4310,
hsa-miR-1273h-3p, hsa-miR-6820-5p, hsa-miR-6808-3p, hsa-miR-3187-5p, hsa-miR-6793-3p, hsa-miR-6088, hsa-miR-548ae-3p, hsa-miR-5685, hsa-miR-6746-5p, hsa-miR-8061, hsa-miR-518c-3p, hsa-miR-181b-2-3p, hsa-miR-6083, hsa-miR-335-5p, hsa-miR-3529-5p, hsa-miR-4765, hsa-miR-548b-5p, hsa-miR-3198, hsa-miR-6826-3p, hsa-miR-764, hsa-miR-151a-3p, hsa-miR-548at-3p, hsa-miR-20a-5p, hsa-miR-4632-3p, hsa-miR-381-5p,
hsa-miR-6779-3p, hsa-miR-18b-5p, hsa-miR-24-3p, hsa-miR-575, hsa-miR-4790-3p, hsa-miR-550a-3p, hsa-miR-3196, hsa-miR-6862-5p, hsa-miR-365b-3p, hsa-miR-485-3p, hsa-miR-548f-3p, hsa-miR-4460, hsa-miR-7849-3p, hsa-miR-92a-3p, hsa-miR-30c-2-3p, hsa-miR-4703-3p, hsa-miR-4303, hsa-miR-4268, hsa-miR-1266-3p, hsa-miR-30a-5p, hsa-miR-340-5p, hsa-miR-4531, hsa-miR-7106-5p, hsa-miR-200b-5p, hsa-miR-6759-5p,
hsa-miR-584-3p, hsa-miR-3667-3p, hsa-miR-618, hsa-miR-373-3p, hsa-miR-4536-5p, hsa-miR-3616-3p, hsa-miR-6815-3p, hsa-miR-3200-3p, hsa-miR-1299, hsa-miR-3689b-3p, hsa-miR-3176, hsa-miR-106b-5p, hsa-miR-4650-5p, hsa-miR-6805-5p, hsa-miR-490-3p, hsa-miR-4676-5p, hsa-miR-196a-3p, hsa-miR-8079, hsa-miR-4704-3p, hsa-miR-21-5p, hsa-miR-6089, hsa-miR-1248, hsa-miR-7151-3p, hsa-miR-589-3p, hsa-miR-185-3p,
hsa-miR-6782-5p, hsa-miR-4721, hsa-miR-5001-3p, hsa-miR-137-3p, hsa-miR-3133, hsa-miR-504-3p, hsa-miR-557, hsa-miR-1913, hsa-miR-509-3p, hsa-miR-548ao-5p, hsa-miR-3619-5p, hsa-miR-4666a-5p, hsa-miR-5702, hsa-miR-1324, hsa-miR-20b-5p, hsa-miR-8082, hsa-miR-616-5p, hsa-miR-4670-3p, hsa-miR-8073, hsa-miR-32-3p, hsa-miR-487a-3p, hsa-miR-4708-3p, hsa-miR-936, hsa-miR-6770-5p, hsa-miR-548as-5p,
hsa-miR-4766-3p, hsa-miR-6824-3p, hsa-miR-548y, hsa-miR-520h, hsa-miR-615-3p, hsa-miR-1260a, hsa-miR-6854-5p, hsa-miR-346, hsa-miR-1908-3p, hsa-miR-5581-3p, hsa-miR-6879-5p, hsa-miR-26a-5p, hsa-miR-335-3p, hsa-miR-3679-3p, hsa-miR-6839-5p, hsa-miR-1278, hsa-miR-518e-5p, hsa-miR-1178-3p, hsa-miR-548j-5p, hsa-miR-1237-5p, hsa-miR-6754-3p, hsa-miR-3160-5p, hsa-miR-29c-3p, hsa-miR-409-3p, hsa-miR-4793-5p,
hsa-miR-31-5p, hsa-miR-6804-5p, hsa-miR-152-5p, hsa-miR-6831-5p, hsa-miR-6761-5p, hsa-miR-613, hsa-miR-4518, hsa-miR-302d-5p, hsa-miR-4433b-5p, hsa-miR-4677-5p, hsa-miR-6832-5p, hsa-miR-4438, hsa-miR-4525, hsa-miR-552-3p, hsa-miR-4715-3p, hsa-miR-1297, hsa-miR-4742-5p, hsa-miR-98-5p, hsa-miR-6734-5p, hsa-miR-4540, hsa-miR-20a-3p, hsa-miR-5189-3p, hsa-miR-4423-5p, hsa-miR-4645-5p, hsa-miR-1272,
hsa-miR-922, hsa-miR-6781-3p, hsa-miR-141-3p, hsa-miR-4741, hsa-miR-329-5p, hsa-miR-198, hsa-miR-4768-5p, hsa-miR-548e-5p, hsa-miR-645, hsa-miR-3913-3p, hsa-miR-132-5p, hsa-miR-3923, hsa-miR-676-3p, hsa-miR-4433a-3p, hsa-miR-124-5p, hsa-miR-139-5p, hsa-miR-1910-5p, hsa-miR-92b-3p, hsa-miR-1910-3p, hsa-miR-487b-3p, hsa-miR-653-3p, hsa-miR-135a-3p, hsa-miR-4312, hsa-miR-555, hsa-miR-4680-5p,
hsa-miR-1271-5p, hsa-miR-6820-3p, hsa-miR-4768-3p, hsa-miR-4726-5p, hsa-miR-1228-3p, hsa-miR-1181, hsa-miR-203b-5p, hsa-miR-1244, hsa-miR-381-3p, hsa-miR-4288, hsa-miR-548ap-5p, hsa-miR-106b-3p, hsa-miR-5692c, hsa-miR-7157-3p, hsa-miR-2861, hsa-miR-374c-5p
